Organism: Homo sapiens
Source: miEAA, miRTarBase mature

microRNAs (3):
hsa-miR-4761-3p, hsa-miR-124-3p, hsa-miR-146a-5p

microRNA set: MTUS2
